Organism: Drosophila melanogaster
Source: Alliance of Genome Resources disease annotations (part 2 of 2)
Evidence codes: IEA electronic annotation

Associated genes, continued:
- foxo: marker via orthology, IEA based on Foxo3 (Rno) | implicated via orthology, IEA based on daf-16 (Cel)
- Ugt37C2 (UDP-glycosyltransferase family 37 member C2): marker via orthology, IEA based on Ugt2b1 (Rno)
- NPFR: marker via orthology, IEA based on Npy1r (Rno)
- CycA (Cyclin A): marker via orthology, IEA based on Ccna2 (Rno)
- CG9289: marker via orthology, IEA based on Cel (Rno)
- CG32374: marker via orthology, IEA based on Klk1 (Rno)
- AdipoR: implicated via orthology, IEA based on Adipor2 (Rno)
- CNT1: implicated via orthology, IEA based on Slc28a2 (Rno), Slc28a3 (Rno)
- CG8539: marker via orthology, IEA based on CPB2 (Hsa)
- sut2: marker via orthology, IEA based on Slc2a1 (Rno), Slc2a2 (Rno), Slc2a3 (Rno), Slc2a4 (Rno)
- Plc21C: marker via orthology, IEA based on Plcb3 (Rno)
- Marf: marker via orthology, IEA based on Mfn2 (Rno)
- pnt: marker via orthology, IEA based on Ets1 (Rno)
- CG8517: marker via orthology, IEA based on Txn2 (Rno)
- Timp: marker via orthology, IEA based on TIMP1 (Hsa), Timp1 (Rno) | implicated via orthology, IEA based on TIMP1 (Hsa)
- Utx: marker via orthology, IEA based on Kdm6a (Rno)
- Spn88Eb: implicated via orthology, IEA based on Serpinc1 (Rno) | marker via orthology, IEA based on Serpinc1 (Rno), Serpinf1 (Rno)
- CG44098: marker via orthology, IEA based on Slc22a12 (Rno)
- Nepl15: marker via orthology, IEA based on Ece1 (Rno)
- Nhe2: implicated via orthology, IEA based on Slc9a3 (Rno)
- Ugt37A2: marker via orthology, IEA based on Ugt2b1 (Rno)
- P58IPK: implicated via orthology, IEA based on DNAJC3 (Hsa)
- ND-49L: marker via orthology, IEA based on Ndufs2 (Rno)
- Arpc3B: marker via orthology, IEA based on ARPC3 (Hsa)
- Cyp303a1: implicated via orthology, IEA based on CYP2C9 (Hsa) | marker via orthology, IEA based on Cyp2b1 (Rno), Cyp2e1 (Rno)
- Spn53F: marker via orthology, IEA based on Serpinf1 (Rno)
- primo-2: implicated via orthology, IEA based on ACP1 (Hsa)
- Gprk2: marker via orthology, IEA based on Grk1 (Rno)
- CG8560 (uncharacterized protein): marker via orthology, IEA based on CPB2 (Hsa)
- PyK: marker via orthology, IEA based on Pklr (Rno)
- Sodh2: marker via orthology, IEA based on Sord (Rno)
- nrv3: marker via orthology, IEA based on Atp4b (Rno)
- Eglp3: marker via orthology, IEA based on Aqp1 (Rno), Aqp2 (Rno), Aqp4 (Rno)
- Hex-t2: implicated via orthology, IEA based on GCK (Hsa), Gck (Rno)
- Cyp12c1: implicated via orthology, IEA based on Cyp27b1 (Rno)
- CG33458: marker via orthology, IEA based on Cma1 (Rno)
- Osbp: implicated via orthology, IEA based on Osbp (Rno)
- CG13282: marker via orthology, IEA based on Lpl (Rno)
- Spn42Dc: marker via orthology, IEA based on Serpinf1 (Rno)
- Eglp1: marker via orthology, IEA based on Aqp2 (Rno), Aqp4 (Rno)
- trp: marker via orthology, IEA based on Trpc1 (Rno)
- Lar: implicated via orthology, IEA based on PTPRD (Hsa)
- CarT: marker via orthology, IEA based on Slc22a2 (Rno) | implicated via orthology, IEA based on Slc22a1 (Rno)
- CG17752: marker via orthology, IEA based on Slc22a2 (Rno) | implicated via orthology, IEA based on Slc22a1 (Rno)
- Cyp304a1: marker via orthology, IEA based on Cyp2b1 (Rno), Cyp2e1 (Rno) | implicated via orthology, IEA based on CYP2C9 (Hsa)
- Fad2: marker via orthology, IEA based on Scd (Rno)
- r: marker via orthology, IEA based on Cad (Rno)
- Spn28F: marker via orthology, IEA based on Serpinf1 (Rno)
- CG5162: marker via orthology, IEA based on Lpl (Rno)
- ATPsynCF6: marker via orthology, IEA based on Atp5pf (Rno)
- Cyp4g1: marker via orthology, IEA based on Cyp19a1 (Rno)
- unc-104: marker via orthology, IEA based on Kif1a (Rno)
- IA-2: implicated via orthology, IEA based on ida-1 (Cel)
- ind: implicated via orthology, IEA based on PDX1 (Hsa)
- CG13510: marker via orthology, IEA based on Litaf (Rno)
- Spn42Dd: marker via orthology, IEA based on Serpinf1 (Rno)
- CG18745 (uncharacterized protein): marker via orthology, IEA based on Txnip (Rno)
- CatB: marker via orthology, IEA based on Cat (Rno)
- Myc: marker via orthology, IEA based on Myc (Rno)
- Nmdar1 (NMDA receptor 1): marker via orthology, IEA based on Grin1 (Rno)
- LpR2: marker via orthology, IEA based on Ldlr (Rno), Vldlr (Rno)
- ND-30: marker via orthology, IEA based on Ndufs3 (Rno)
- nej: implicated via orthology, IEA based on Ep300 (Rno)
- chico (chico): implicated via orthology, IEA based on Irs1 (Rno) | marker via orthology, IEA based on Irs1 (Rno), Irs2 (Rno)
- Eaat1: marker via orthology, IEA based on Slc1a3 (Rno)
- Hex-t1: implicated via orthology, IEA based on GCK (Hsa), Gck (Rno)
- Fur1: marker via orthology, IEA based on Furin (Rno)
- Prosbeta1: marker via orthology, IEA based on Psmb9 (Rno)
- CG30269 (uncharacterized protein): marker via orthology, IEA based on Litaf (Rno)
- ICA69: implicated via orthology, IEA based on Ica1 (Rno)
- ScpX: marker via orthology, IEA based on Scp2 (Rno)
- ChAT: marker via orthology, IEA based on Chat (Rno)
- Ald1: marker via orthology, IEA based on Aldob (Rno)
- HtrA2: marker via orthology, IEA based on HTRA1 (Hsa)
- mTor: implicated via orthology, IEA based on MTOR (Hsa), Mtor (Rno)
- aPKC: marker via orthology, IEA based on Prkci (Rno)
- Spn31A: marker via orthology, IEA based on SERPINA7 (Hsa), Serpinf1 (Rno)
- CG11069: marker via orthology, IEA based on Abcg5 (Rno)
- Calx: marker via orthology, IEA based on Slc8a1 (Rno)
- Cyp4d1: marker via orthology, IEA based on Cyp19a1 (Rno)
- mtDNA-helicase: marker via orthology, IEA based on Twnk (Rno)
- Snmp1: marker via orthology, IEA based on Cd36 (Rno)
- cnc: marker via orthology, IEA based on Nfe2l2 (Rno)
- CG10163: marker via orthology, IEA based on Lpl (Rno)
- Spn43Aa: marker via orthology, IEA based on Serpinf1 (Rno)
- Cyp318a1: marker via orthology, IEA based on Cyp26b1 (Rno)
- Ercc1: marker via orthology, IEA based on Ercc1 (Rno)
- Dsp1: marker via orthology, IEA based on Hmgb1 (Rno)
- Nepl12: marker via orthology, IEA based on Ece1 (Rno)
- CG15531: marker via orthology, IEA based on Scd (Rno)
- Dhpr: marker via orthology, IEA based on Qdpr (Rno)
- Sirt1: marker via orthology, IEA based on Sirt1 (Rno) | implicated via orthology, IEA based on SIR2 (Sce)
- CG6126: implicated via orthology, IEA based on Slc22a1 (Rno) | marker via orthology, IEA based on Slc22a2 (Rno)
- CG32280: marker via orthology, IEA based on Litaf (Rno)
- Tbh: marker via orthology, IEA based on Dbh (Rno)
- Porin2: marker via orthology, IEA based on Vdac1 (Rno)
- Cat: marker via orthology, IEA based on Cat (Rno)
- LRP1: implicated via orthology, IEA based on Lrp1 (Rno)
- Eglp2: marker via orthology, IEA based on Aqp1 (Rno), Aqp2 (Rno), Aqp4 (Rno)
- sxc: implicated via orthology, IEA based on Ogt (Rno), ogt-1 (Cel)
- Tsf2: marker via orthology, IEA based on Tf (Rno)
- Hmt4-20: marker via orthology, IEA based on Kmt5c (Rno)
- trol: marker via orthology, IEA based on Hspg2 (Rno)
- CNT2: implicated via orthology, IEA based on Slc28a2 (Rno), Slc28a3 (Rno)
- gskt: marker via orthology, IEA based on Gsk3a (Rno)
- G6P: marker via orthology, IEA based on G6pc1 (Rno)
- Sur: marker via orthology, IEA based on Abcc9 (Rno)
- Cyp49a1: implicated via orthology, IEA based on Cyp27b1 (Rno)
- E(z): marker via orthology, IEA based on Ezh2 (Rno)
- dob: implicated via orthology, IEA based on atgl-1 (Cel)
- Pvr: marker via orthology, IEA based on Flt1 (Rno), Kdr (Rno), Pdgfrb (Rno) | implicated via orthology, IEA based on CSF1R (Hsa)
- SCOT: marker via orthology, IEA based on Oxct1 (Rno)
- CG4459: marker via orthology, IEA based on Slc22a12 (Rno)
- CG3719: marker via orthology, IEA based on Txn2 (Rno)
- RyR: implicated via orthology, IEA based on Ryr2 (Rno)
- AdoR: marker via orthology, IEA based on Adora1 (Rno), Adora2a (Rno) | implicated via orthology, IEA based on Adora1 (Rno)
- CycD: marker via orthology, IEA based on Ccnd3 (Rno)
- TrxT: marker via orthology, IEA based on Txn1 (Rno)
- Mdr50: implicated via orthology, IEA based on Abcb1b (Rno), Abcb4 (Rno) | marker via orthology, IEA based on Abcb1b (Rno)
- Ugt35E1 (UDP-glycosyltransferase family 35 member E1): marker via orthology, IEA based on Ugt2b1 (Rno)
- Hsp60B (Heat shock protein 60B): marker via orthology, IEA based on Hspd1 (Rno)
- CG17928: marker via orthology, IEA based on Fads1 (Rno)
- ppk22: marker via orthology, IEA based on Scnn1g (Rno)
- Hmgs: marker via orthology, IEA based on Hmgcs1 (Rno), Hmgcs2 (Rno)
- Khc: marker via orthology, IEA based on Kif5b (Rno)
- Trx2: marker via orthology, IEA based on Txn1 (Rno)
- Cyp12b2: implicated via orthology, IEA based on Cyp27b1 (Rno)
- Orct: marker via orthology, IEA based on Slc22a2 (Rno) | implicated via orthology, IEA based on Slc22a1 (Rno)
- NT5E-2: marker via orthology, IEA based on Nt5e (Rno)
- CG30103: marker via orthology, IEA based on Nt5e (Rno)
- Cbs: marker via orthology, IEA based on Cbs (Rno)
- stg1: marker via orthology, IEA based on Cacng4 (Rno)
- CG6550: implicated via orthology, IEA based on CDKAL1 (Hsa)
- Cyp4d2: marker via orthology, IEA based on Cyp19a1 (Rno)
- CtsB: implicated via orthology, IEA based on CTSB (Hsa) | marker via orthology, IEA based on Ctsb (Rno)
- Gs1: marker via orthology, IEA based on Glul (Rno)
- HnRNP-K: implicated via orthology, IEA based on Hnrnpk (Rno)
- Acsl (Acyl-CoA synthetase long-chain): marker via orthology, IEA based on Acsl3 (Rno)
- Cyp4ad1: marker via orthology, IEA based on Cyp19a1 (Rno)
- CG8993: marker via orthology, IEA based on Txn2 (Rno)
- Trxr1: marker via orthology, IEA based on Txnrd1 (Rno), Txnrd2 (Rno)
- PolG1: marker via orthology, IEA based on Polg (Rno)
- CG42264: marker via orthology, IEA based on CPB2 (Hsa)
- CG14855: implicated via orthology, IEA based on Slc22a1 (Rno)
- Mdr49: marker via orthology, IEA based on Abcb1b (Rno) | implicated via orthology, IEA based on Abcb1b (Rno), Abcb4 (Rno)
- Dhod: marker via orthology, IEA based on Dhodh (Rno)
- Nepl7: marker via orthology, IEA based on Ece1 (Rno)
- Zw: implicated via orthology, IEA based on G6PD (Hsa) | marker via orthology, IEA based on G6pd (Rno)
- GstT4: implicated via orthology, IEA based on GSTT1 (Hsa)
- CG8563: marker via orthology, IEA based on CPB2 (Hsa)
- CG18417: marker via orthology, IEA based on CPB2 (Hsa)
- Atg7: marker via orthology, IEA based on Atg7 (Rno)
- HDAC4: marker via orthology, IEA based on Hdac4 (Rno)
- Octbeta2R: marker via orthology, IEA based on Adrb1 (Rno), Adrb3 (Rno)
- Gapdh2: marker via orthology, IEA based on Gapdh (Rno)
- Rho1: implicated via orthology, IEA based on Rhoa (Rno)
- Akr1B: marker via orthology, IEA based on Akr1b1 (Rno)
- phtm (phantom): marker via orthology, IEA based on Cyp2b1 (Rno), Cyp2e1 (Rno)
- Ace: marker via orthology, IEA based on Ache (Rno) | implicated via orthology, IEA based on Ache (Rno), Bche (Rno)
- CG11779: marker via orthology, IEA based on Timm44 (Rno)
- CG7342: marker via orthology, IEA based on Slc22a2 (Rno) | implicated via orthology, IEA based on Slc22a1 (Rno)
- Dif (Dorsal-related immunity factor): marker via orthology, IEA based on Rela (Rno)
- Cyp4p1: marker via orthology, IEA based on Cyp19a1 (Rno)
- Pepck1: implicated via orthology, IEA based on Pck1 (Rno)
- Spn55B: marker via orthology, IEA based on Serpinf1 (Rno)
- Gapdh1: marker via orthology, IEA based on Gapdh (Rno)
- cysu: marker via orthology, IEA based on Mpo (Rno)
- Cyp12d1-p: implicated via orthology, IEA based on Cyp27b1 (Rno)
- Cyp12a5: implicated via orthology, IEA based on Cyp27b1 (Rno)
- Ugt302C1: marker via orthology, IEA based on Ugt2b1 (Rno)
- CycT: marker via orthology, IEA based on Ccnt1 (Rno)
- Sodh1: marker via orthology, IEA based on Sord (Rno)
- Nmdar2 (NMDA receptor 2): marker via orthology, IEA based on Grin2b (Rno)
- srl: marker via orthology, IEA based on Ppargc1a (Rno)
- Ald2: marker via orthology, IEA based on Aldob (Rno)
- CG5592: marker via orthology, IEA based on Slc22a2 (Rno) | implicated via orthology, IEA based on Slc22a1 (Rno)
- CG9705: marker via orthology, IEA based on Carhsp1 (Rno)
- CG17140: marker via orthology, IEA based on Vdac1 (Rno)
- Uck: marker via orthology, IEA based on Uck2 (Rno)
- BckdhA: marker via orthology, IEA based on Bckdha (Rno)
- CG17597: marker via orthology, IEA based on Scp2 (Rno)
- Ent1: marker via orthology, IEA based on Slc29a1 (Rno)
- GstT2: implicated via orthology, IEA based on GSTT1 (Hsa)
- glob1: implicated via orthology, IEA based on HBB (Hsa); IEA based on Hbb-b1 (Rno) | marker via orthology, IEA based on Hbb-bt (Rno)
- CG14857: marker via orthology, IEA based on Slc22a2 (Rno) | implicated via orthology, IEA based on Slc22a1 (Rno)
- Dop1R1: marker via orthology, IEA based on Drd1 (Rno)
- Pkcdelta: marker via orthology, IEA based on Prkcd (Rno)
- nrv1: marker via orthology, IEA based on Atp4b (Rno)
- InR (Insulin-like receptor): implicated, CEA (P{PZ}InR<05545>) PMID:36504086; CEC (P{PZ}InR<05545>|InR<Y902C>) PMID:36504086; CEA (InR<Y902C>) PMID:36504086 | implicated via orthology, IEA based on INSR (Hsa), Insr (Rno), daf-2 (Cel) | marker via orthology, IEA based on IGF1R (Hsa), Igf1r (Rno), Insr (Rno); IEA based on Insr (Rno)
- primo-1: implicated via orthology, IEA based on ACP1 (Hsa)
- Desat2 (Desaturase 2): marker via orthology, IEA based on Scd (Rno)
- Tom70: marker via orthology, IEA based on Tomm70 (Rno)
- pyd: marker via orthology, IEA based on Tjp1 (Rno)
- AMPKalpha: marker via orthology, IEA based on Prkaa2 (Rno) | implicated via orthology, IEA based on Prkaa1 (Rno)
- kdn: marker via orthology, IEA based on Cs (Rno)
- CtsL1: marker via orthology, IEA based on Ctsl (Rno)
- CG9010: marker via orthology, IEA based on Gapdh (Rno)
- Spn27A (Serpin 27A): marker via orthology, IEA based on Serpinf1 (Rno)
- Pdp: marker via orthology, IEA based on Pdp2 (Rno)
- Mef2: marker via orthology, IEA based on Mef2a (Rno), Mef2c (Rno)
- Apoltp: marker via orthology, IEA based on Apob (Rno)
- fkh: marker via orthology, IEA based on Foxa2 (Rno), Foxa3 (Rno)
- CG9743: marker via orthology, IEA based on Scd (Rno)
- CG9287: marker via orthology, IEA based on Cel (Rno)
- Adss: marker via orthology, IEA based on Adss1 (Rno)
- Mad: marker via orthology, IEA based on Smad1 (Rno)
- Dop2R: marker via orthology, IEA based on Drd2 (Rno)
- sad: implicated via orthology, IEA based on Cyp27b1 (Rno)
- CG3961: marker via orthology, IEA based on Acsl6 (Rno)
- Glyp (Glycogen phosphorylase): implicated via orthology, IEA based on Pygm (Rno)
- Nep3: marker via orthology, IEA based on Ece1 (Rno)
- Nepl19: marker via orthology, IEA based on Ece1 (Rno)
- ND-49: marker via orthology, IEA based on Ndufs2 (Rno)
- Acer: marker via orthology, IEA based on Ace (Rno), Ace2 (Rno)
- ppk8: marker via orthology, IEA based on Scnn1b (Rno)
- Akt: marker via orthology, IEA based on Akt1 (Rno)
- Adsl: marker via orthology, IEA based on Adsl (Rno)
- CG13473: marker via orthology, IEA based on Txn1 (Rno)
- CG14740: marker via orthology, IEA based on Cs (Rno)
- Pkc53E (Protein C kinase 53E): marker via orthology, IEA based on Prkcb (Rno)
- inaC: marker via orthology, IEA based on Prkcb (Rno)
- CG32379 (uncharacterized protein): marker via orthology, IEA based on CPB2 (Hsa)
- Lpin: marker via orthology, IEA based on Lpin1 (Rno)
- Arpc3A: marker via orthology, IEA based on ARPC3 (Hsa)
- CG18747: marker via orthology, IEA based on Txnip (Rno)
- Adk1: marker via orthology, IEA based on Adk (Rno)
- CG16998: marker via orthology, IEA based on Cfd (Rno)
- CG14694: implicated via orthology, IEA based on SLC19A2 (Hsa)
- CG10226: implicated via orthology, IEA based on Abcb1b (Rno), Abcb4 (Rno) | marker via orthology, IEA based on Abcb1b (Rno)
- CG13950: marker via orthology, IEA based on Lgals3 (Rno)
- Hrb98DE: marker via orthology, IEA based on Hnrnpa2b1 (Rno)
- Oseg4: marker via orthology, IEA based on Wdr35 (Rno)
- Sh: marker via orthology, IEA based on Kcna2 (Rno), Kcna5 (Rno)
- CG8112: implicated via orthology, IEA based on Soat2 (Rno)
- Hnf4: marker via orthology, IEA based on Hnf4a (Rno)
- HDAC1: marker via orthology, IEA based on Hdac1 (Rno), Hdac2 (Rno)

Further genes annotated to more specific terms (241):
Pi3K92E, Ca-alpha1D, bsk, tj, Syt4, Gbs-70E, Vav, Pkc98E, Lnk, robo3, PHDP, croc, Cht9, CG11999, CG7573, CG43373, Rgk3, if, alpha-Cat, Tsp47F, Imp, Tsp29Fa, Aldh-III, spidey, Ance-4,
ema, hbn, Ran, Keap1, Cam, Uch, Cyt-b5-r, Pi3K68D, Rab3-GEF, Hsp110, Cbl, SPARC, Sytbeta, Tace, Est-P, Arr2, Fer1, Elo68beta, Tmem18, rho-7, CrebB, Gpxl, Cbp53E, pll, mt:ND1,
Cph, Srrm1, Octalpha2R, mt:CoII, Dh44-R2, ZnT33D, Octbeta1R, lmd, CG3502, Med, CG32110, p38b, plx, PMCA, al, MBD-like, CG40470, N, Ance-2, Snap25, ZnT35C, Tsp29Fb, coro, CG34355, CG41520,
Lam, Parp1, Yip1d1, stumps, CRIF, Mondo, Ntf-2r, Mmp2, Idgf2, CtsL2, CG9593, SdhB, SMC1, Vps26, Tre1, Jhedup, tgo, SdhBL, Hsl, Try29F, Appl, CG8299, Ak1, Cht10, ome,
E2f1, CG17239, Su(var)3-3, ste24c, pho, Vmat, Cdk4, Tsp42Ea, SAK, lilli, CG11034, Aldh, CG11257, Elo68alpha, Eip75B, Cht7, C901, XRCC1, Aplip1, Dg, Gpo1, Zir, Rbfox1, Idgf5, Mvl,
CG6071, sro, Tsp42Eb, Src42A, Fak, CG32069, iav, park, Oga, Rheb, HDAC3, Sk2, Drp1, CtsL3, CG6788, HHEX, vn, scf, Sk1, CG43366, Usf, BNIP3, Dhc1, Mcr, CG31954,
eg, Tbp, CG10116, AdamTS-A, Sumo, Pp1-87B, toy, Irk3, Fas3, LamC, Argl, p38a, CG32683, Ae2, Ntf-2, Tsp39D, NUCB1, Arr1, nan, krz, Syt7, Tsp42Ed, CG2111, Ance-5, schlank,
Tsp42Ee, CG14073, CG31198, Scgdelta, Sdc, Dis3l2, ste24b, CG14877, Sgf29, knk, tup, Spn28Db, Lerp, Spn85F, oxt, S6k, ey, PEK, CG1640, B52, mts, Idgf1, CG4467, Snap24, ste24a,
CG30160, Tg, Ugt302K1, Gbs-76A, CG4757, Ubc2, Seipin, fh, Irp-1B, Cdk7, Cisd2, Ndae1, sli, Spn75F, robo1, Actbeta, Idgf3, Itpr, tap, CG9806, kl-3, Syx1A, Gpo2, Hel25E, eIF3f2,
Irp-1A, ERR, Fas2, whd, CG42335, NLaz, svp, eIF3f1, TrpA1, CG7724, Idgf6, Fem-1, Idgf4, Hsc70-1, Irk2, Dh44-R1

Disease: diabetes mellitus
A glucose metabolism disease that is characterized by chronic hyperglycaemia with disturbances of carbohydrate, fat and protein metabolism resulting from defects in insulin secretion, insulin action, or both.
Identifier: DOID:9351
Synonyms: diabetes
Parent terms: is a endocrine system disease; is a glucose metabolism disease
Child terms with annotated genes: Donohue syndrome (1); maturity-onset diabetes of the young (11); microcephaly, epilepsy, and diabetes syndrome (2); thiamine-responsive megaloblastic anemia syndrome (3); pancreatic hypoplasia-diabetes-congenital heart disease syndrome (1); gestational diabetes (39); prediabetes syndrome (23); neonatal diabetes mellitus (8); Diabetes Complications (151); type 2 diabetes mellitus (380); type 1 diabetes mellitus (131)
